RP5-901A4.1
Homo sapiens, miEAA, NPInter mature

microRNAs (24):
hsa-miR-423-5p, hsa-miR-296-3p, hsa-miR-378f, hsa-miR-22-3p, hsa-miR-106a-3p, hsa-miR-378d, hsa-miR-378h, hsa-miR-324-3p, hsa-miR-378c, hsa-miR-6835-3p, hsa-miR-330-3p, hsa-miR-485-3p, hsa-miR-532-3p, hsa-miR-7-2-3p, hsa-miR-1306-3p, hsa-miR-371a-3p, hsa-miR-503-3p, hsa-miR-326, hsa-miR-378i, hsa-miR-378a-5p, hsa-miR-378e, hsa-miR-422a, hsa-miR-539-3p, hsa-miR-378b
